Organism: Rattus norvegicus
Source: Gene Ontology annotations
Aspect: cellular component
Evidence codes: IDA direct assay; IEA electronic annotation; IMP mutant phenotype; ISO sequence orthology

Genes annotated directly (7):
- Agap1 (ArfGAP with GTPase domain, ankyrin repeat and PH domain 1): is active in, IDA PMID:27713690
- Sh3gl3 (SH3 domain containing GRB2 like 3, endophilin A3): is active in, IDA (part of glutamatergic synapse; part of hippocampal formation) PMID:17088211; IMP (part of glutamatergic synapse; part of hippocampal formation) PMID:17088211
- Nsg1 (neuronal vesicle trafficking associated 1): is active in, IDA (part of glutamatergic synapse; part of cerebral cortex) PMID:12070131
- Kif21b (kinesin family member 21B): is active in, ISO
- Clstn1 (calsyntenin 1): is active in, ISO
- Pik3c3 (phosphatidylinositol 3-kinase, catalytic subunit type 3): is active in, IEA; ISO
- Arc (activity-regulated cytoskeleton-associated protein): is active in, IDA (part of glutamatergic synapse; part of hippocampal formation) PMID:17088211; IMP (part of glutamatergic synapse; part of hippocampal formation) PMID:17088211

Further genes annotated to more specific terms (20):
- Akap5 (A-kinase anchoring protein 5)
- Mkln1 (muskelin 1)
- Abhd17a (abhydrolase domain containing 17A, depalmitoylase)
- Vps26b (VPS26 retromer complex component B)
- Anp32e (acidic nuclear phosphoprotein 32 family member E)
- Rab11a (RAB11a, member RAS oncogene family)
- Snx27 (sorting nexin 27)
- Snx1 (sorting nexin 1)
- Snx6 (sorting nexin 6)
- Stx12 (syntaxin 12)
- Zdhhc2 (zDHHC palmitoyltransferase 2)
- Eea1
- Abhd17b (abhydrolase domain containing 17B, depalmitoylase)
- Myo5b (myosin Vb)
- Rab11fip3 (RAB11 family interacting protein 3)
- Gripap1 (GRIP1 associated protein 1)
- Tfrc (transferrin receptor)
- Tmub1 (transmembrane and ubiquitin-like domain containing 1)
- Ap3m1 (adaptor related protein complex 3 subunit mu 1)
- Nme4 (NME/NM23 nucleoside diphosphate kinase 4)

GO term: postsynaptic endosome
An endosomal compartment that is part of the post-synapse. Only early and recycling endosomes are typically present in the postsynapse.
Identifier: GO:0098845
Parent terms: is a endosome; part of postsynapse
Child terms with annotated genes: postsynaptic recycling endosome (14); postsynaptic early endosome (5); postsynaptic endosome membrane (14)
